cytolysis in another organism
Canis lupus familiaris, Gene Ontology annotations

The killing by an organism of a cell in another organism by means of the rupture of cell membranes and the loss of cytoplasm.

Identifier: GO:0051715
Synonyms: cytolysis in other organism; cytolysis of cells of another organism
Parent terms: is a cytolysis; is a killing of cells of another organism
Aspect: biological process
Evidence codes: IEA electronic annotation

Genes annotated directly (1):
- GBP1 (guanylate binding protein 1): involved in, IEA
